Disease: Epilepsy of infancy with migrating focal seizures
Species: Homo sapiens
Database: DisGeNET, all sources
UMLS: C4518639
Class: Disease or Syndrome

Score 0.1 to 0.3 (1):
KCNT1

Score below 0.1, mostly text-mined (6):
- SLC12A5 (solute carrier family 12 member 5)
- SCN2A (sodium voltage-gated channel alpha subunit 2)
- GABRB3 (gamma-aminobutyric acid type A receptor subunit beta3)
- GABRG2 (gamma-aminobutyric acid type A receptor subunit gamma2)
- TBCD (tubulin folding cofactor D)
- SLC25A22 (solute carrier family 25 member 22)
